# muscle cell of proboscis muscle 6

Organism: Drosophila melanogaster
Source: Alliance of Genome Resources curated wild-type expression

Any muscle cell (FBbt:00005074) that is part of some proboscis muscle 6 (FBbt:00058793).

Genes expressed here (1):
- dsx (doublesex): (adult stage, in situ reporter) PMID:24991959

Identifier: FBbt:00003268
Synonyms: labellar extensor muscle cell; muscle cell of haustellum muscle 6; muscle cell of palpal muscle 6; muscle cell of proboscis muscle m6; muscle cell of retractor of paraphysis; muscle cell of retractors of paraphyses
Parent terms: is a haustellum muscle cell; part of proboscis muscle 6
